# MP_ABNORMAL_FOURTH_PHARYNGEAL_ARCH_MORPHOLOGY

Organism: Mus musculus
Source: MSigDB 2026.2.Mm, Mammalian Phenotype Ontology

any structural anomaly of the fourth arch which contributes to development of the cartilage of the larynx, laryngeal, pharyngeal, and soft palate muscles, superior parathyroid gland, and C-cells of the thymus

Members (21):
- Aldh1a2 (aldehyde dehydrogenase family 1, subfamily A2)
- Baz1b (bromodomain adjacent to zinc finger domain, 1B)
- Chd7 (chromodomain helicase DNA binding protein 7)
- Edn1 (endothelin 1)
- Foxc1 (forkhead box C1)
- Foxc2 (forkhead box C2)
- Gbx2 (gastrulation brain homeobox 2)
- Hoxa3 (homeobox A3)
- Kat6a (K(lysine) acetyltransferase 6A)
- Kdr (kinase insert domain protein receptor)
- Ltbp1 (latent transforming growth factor beta binding protein 1)
- Mrtfb (myocardin related transcription factor B)
- Nrp1 (neuropilin 1)
- Pax9 (paired box 9)
- Plxnd1 (plexin D1)
- Ptch1 (patched 1)
- Rdh10 (retinol dehydrogenase 10 (all-trans))
- Ripply3 (ripply transcriptional repressor 3)
- Smad7 (SMAD family member 7)
- Tbx1 (T-box 1)
- Vegfa (vascular endothelial growth factor A)

Exact source: MP:0006340
